POP7
Homo sapiens, miEAA, miRTarBase mature

microRNAs (19):
- hsa-miR-4436a
- hsa-miR-301a-3p
- hsa-miR-1197
- hsa-miR-5000-3p
- hsa-miR-130b-3p
- hsa-miR-183-5p
- hsa-miR-4295
- hsa-miR-1290
- hsa-miR-3666
- hsa-miR-4704-5p
- hsa-miR-6080
- hsa-miR-301b-3p
- hsa-miR-130a-3p
- hsa-miR-6083
- hsa-miR-8076
- hsa-miR-4671-3p
- hsa-miR-454-3p
- hsa-miR-3117-5p
- hsa-miR-1286
